PMC10815231__F2
Homo sapiens, Harmonizome dataset PFOCR Pathway Figure Associations 2024

Therapeutic implications of miRNAs and lncRNAs in AKI (Pathway Figure Optical Character Recognition, )

Study: PMC10815231
Link: https://pfocr.wikipathways.org/figures/PMC10815231__F2.html
Set type: pathway
Association: protein-pathway associations extracted from figures in published literature
Measurement: association by literature curation

Genes (9):
CCL2, ELK1, HIPK1, GOLPH3, NLRP3, PPARA, RUNX1, RIPK1, HK2
